Organism: Homo sapiens
Source: miEAA, miRPathDB GO Molecular function mature

microRNAs (64):
hsa-miR-424-5p, hsa-miR-518c-3p, hsa-miR-744-5p, hsa-miR-2909, hsa-miR-92a-3p, hsa-miR-148a-3p, hsa-miR-7846-3p, hsa-miR-218-5p, hsa-miR-625-3p, hsa-miR-107, hsa-miR-101-3p, hsa-miR-19a-3p, hsa-miR-100-5p, hsa-miR-145-5p, hsa-miR-26a-5p, hsa-miR-181a-2-3p, hsa-miR-34a-5p, hsa-miR-5680, hsa-miR-139-5p, hsa-miR-96-5p, hsa-miR-1-5p, hsa-miR-877-3p, hsa-miR-451a, hsa-miR-149-5p, hsa-miR-4683,
hsa-miR-195-5p, hsa-miR-324-3p, hsa-miR-15b-5p, hsa-miR-205-5p, hsa-miR-15a-5p, hsa-miR-196b-3p, hsa-miR-193b-3p, hsa-miR-6758-3p, hsa-miR-125a-5p, hsa-miR-484, hsa-miR-4682, hsa-miR-615-3p, hsa-miR-378a-3p, hsa-miR-93-3p, hsa-miR-34b-3p, hsa-miR-192-5p, hsa-miR-6716-3p, hsa-miR-8077, hsa-miR-186-5p, hsa-miR-1296-5p, hsa-miR-497-5p, hsa-miR-16-5p, hsa-miR-331-3p, hsa-miR-215-5p, hsa-miR-103a-3p,
hsa-miR-203a-3p, hsa-miR-197-3p, hsa-miR-155-5p, hsa-miR-133b, hsa-let-7b-5p, hsa-miR-99b-5p, hsa-miR-199a-5p, hsa-miR-376c-3p, hsa-miR-125b-5p, hsa-miR-221-3p, hsa-miR-199a-3p, hsa-miR-222-3p, hsa-miR-503-5p, hsa-miR-99a-5p

microRNA set: adenyl nucleotide binding
